# regulation of TOR signaling

Organism: Homo sapiens
Source: Gene Ontology annotations
Aspect: biological process
Evidence codes: IBA biological aspect of ancestor; IC inferred by curator; IDA direct assay; IEA electronic annotation; IGI genetic interaction; IMP mutant phenotype; ISS sequence or structural similarity; NAS non-traceable author statement

Any process that modulates the frequency, rate or extent of TOR signaling.

Genes annotated directly (21):
- ARAF (A-Raf proto-oncogene, serine/threonine kinase): involved in, IMP PMID:22609986
- CUL1 (cullin 1): involved in, NAS PMID:23263282
- FBXO9 (F-box protein 9): involved in, IMP PMID:23263282; NAS PMID:23263282
- FLCN (folliculin): involved in, ISS
- GBA1 (glucosylceramidase beta 1): involved in, IMP PMID:27378698; IEA
- GNA12 (G protein subunit alpha 12): involved in, IMP PMID:22609986; IEA
- GPAT3 (glycerol-3-phosphate acyltransferase 3): involved in, IDA PMID:17002884
- LAMTOR3 (late endosomal/lysosomal adaptor, MAPK and MTOR activator 3): involved in, IEA
- PKHD1 (PKHD1 ciliary IPT domain containing fibrocystin/polyductin): involved in, IMP PMID:19524688
- RBX1 (ring-box 1): involved in, NAS PMID:23263282
- RFFL (ring finger and FYVE like domain containing E3 ubiquitin protein ligase): involved in, IC PMID:22609986
- RHEB (Ras homolog, mTORC1 binding): involved in, IEA
- ROS1 (ROS proto-oncogene 1, receptor tyrosine kinase): involved in, IDA PMID:16885344; IBA
- RRAGB (Ras related GTP binding B): involved in, IGI with RRAGC PMID:23723238
- RRAGC (Ras related GTP binding C): involved in, IGI with RRAGB PMID:23723238
- SACK1D (scaffolding CK1 anchoring protein D): involved in, IDA PMID:24344117; IBA
- SKP1 (S-phase kinase associated protein 1): involved in, NAS PMID:23263282
- TBCK (TBC1 domain containing kinase): involved in, IMP PMID:23977024
- TMEM127 (transmembrane protein 127): involved in, IBA
- TREM2 (triggering receptor expressed on myeloid cells 2): involved in, ISS (occurs in bone marrow macrophage); IEA
- TTI1 (TELO2 interacting protein 1): involved in, IMP PMID:23263282

Complexes and other annotated entities (1):
- SCF E3 ubiquitin ligase complex, FBXO9 variant: involved in, NAS PMID:23263282

Further genes annotated to more specific terms (148):
- AKT1 (AKT serine/threonine kinase 1)
- AKT1S1 (AKT1 substrate 1)
- ARF5 (ARF GTPase 5)
- ARMH4 (armadillo like helical domain containing 4)
- ATM (ATM serine/threonine kinase)
- ATP6AP1 (ATPase H+ transporting accessory protein 1)
- ATP6V0C (ATPase H+ transporting V0 subunit c)
- ATP6V0D1 (ATPase H+ transporting V0 subunit d1)
- ATP6V1A (ATPase H+ transporting V1 subunit A)
- ATP6V1D (ATPase H+ transporting V1 subunit D)
- ATP6V1E1 (ATPase H+ transporting V1 subunit E1)
- ATXN3 (ataxin 3)
- ATXN3L (ataxin 3 like)
- AXIN1 (axin 1)
- BMAL1 (basic helix-loop-helix ARNT like 1)
- C9orf72 (C9orf72-SMCR8 complex subunit)
- CASTOR1 (cytosolic arginine sensor for mTORC1 subunit 1)
- CASTOR2 (cytosolic arginine sensor for mTORC1 subunit 2)
- CASTOR3P (CASTOR family member 3, pseudogene)
- CCL5 (C-C motif chemokine ligand 5)
- CLEC16A (C-type lectin domain containing 16A)
- CRYBA1 (crystallin beta A1)
- CSNK1A1 (casein kinase 1 alpha 1)
- CTNS (cystinosin, lysosomal cystine transporter)
- CUL3 (cullin 3)
- DDIT4 (DNA damage inducible transcript 4)
- DEPDC5 (DEP domain containing 5, GATOR1 subcomplex subunit)
- DEPTOR (DEP domain containing MTOR interacting protein)
- DGKQ (diacylglycerol kinase theta)
- DYRK3 (dual specificity tyrosine phosphorylation regulated kinase 3)
- ENDOG (endonuclease G)
- EP300 (EP300 lysine acetyltransferase)
- EPM2A (EPM2A glucan phosphatase, laforin)
- F10 (coagulation factor X)
- F3 (coagulation factor III, tissue factor)
- F7 (coagulation factor VII)
- FNIP1 (folliculin interacting protein 1)
- FNIP2 (folliculin interacting protein 2)
- GABARAP (GABA type A receptor-associated protein)
- GAS6 (growth arrest specific 6)
- GOLPH3 (golgi phosphoprotein 3)
- GPR137 (G protein-coupled receptor 137)
- GPR137B (G protein-coupled receptor 137B)
- GPR137C (G protein-coupled receptor 137C)
- GPR155 (G protein-coupled receptor 155)
- GSK3A (glycogen synthase kinase 3 alpha)
- GSK3B (glycogen synthase kinase 3 beta)
- HDAC3 (histone deacetylase 3)
- HTR6 (5-hydroxytryptamine receptor 6)
- ITFG2 (integrin alpha FG-GAP repeat containing 2)
- KICS2 (KICSTOR subunit 2)
- KLHL22 (kelch like family member 22)
- KPTN (kaptin, actin binding protein)
- KRAS (KRas proto-oncogene, GTPase)
- LAMTOR1 (late endosomal/lysosomal adaptor, MAPK and MTOR activator 1)
- LAMTOR2 (late endosomal/lysosomal adaptor, MAPK and MTOR activator 2)
- LAMTOR4 (late endosomal/lysosomal adaptor, MAPK and MTOR activator 4)
- LAMTOR5 (late endosomal/lysosomal adaptor, MAPK and MTOR activator 5)
- LARS1 (leucyl-tRNA synthetase 1)
- LEP (leptin)
- LIN28A (lin-28 RNA binding posttranscriptional regulator A)
- MAPK3 (mitogen-activated protein kinase 3)
- MAPKAPK5 (MAPK activated protein kinase 5)
- MAT2A (methionine adenosyltransferase 2A)
- MINAR1 (membrane integral NOTCH2 associated receptor 1)
- MIOS (meiosis regulator for oocyte development)
- MIR199A1 (microRNA 199a-1)
- MIRLET7F1 (microRNA let-7f-1)
- MLST8 (MTOR associated protein MLST8)
- MRAS (muscle RAS oncogene homolog)
- NCKAP1L (NCK associated protein 1 like)
- NLK (nemo like kinase)
- NPC1 (NPC intracellular cholesterol transporter 1)
- NPRL2 (NPR2 like, GATOR1 complex subunit)
- NPRL3 (NPR3 like, GATOR1 complex subunit)
- OGT (O-linked N-acetylglucosamine (GlcNAc) transferase)
- OTUB1 (OTU deubiquitinase, ubiquitin aldehyde binding 1)
- OTUD5 (OTU deubiquitinase 5)
- OTUD7B (OTU deubiquitinase 7B)
- PDCD6 (programmed cell death 6)
- PELI1 (pellino E3 ubiquitin protein ligase 1)
- PIH1D1 (PIH1 domain containing 1)
- PIK3CA (phosphatidylinositol-4,5-bisphosphate 3-kinase catalytic subunit alpha)
- PIM1 (Pim-1 proto-oncogene, serine/threonine kinase)
- PIP4P1 (phosphatidylinositol-4,5-bisphosphate 4-phosphatase 1)
- PREX1 (phosphatidylinositol-3,4,5-trisphosphate dependent Rac exchange factor 1)
- PREX2 (phosphatidylinositol-3,4,5-trisphosphate dependent Rac exchange factor 2)
- PRKAA1 (protein kinase AMP-activated catalytic subunit alpha 1)
- PRKAA2 (protein kinase AMP-activated catalytic subunit alpha 2)
- PRKACA (protein kinase cAMP-activated catalytic subunit alpha)
- PRKACB (protein kinase cAMP-activated catalytic subunit beta)
- PRMT1 (protein arginine methyltransferase 1)
- PSENEN (presenilin enhancer, gamma-secretase subunit)
- RELN (reelin)
- RHEBL1 (RHEB like 1)
- RICTOR (RPTOR independent companion of MTOR complex 2)
- RNF152 (ring finger protein 152)
- RNF167 (ring finger protein 167)
- RPS6KA1 (ribosomal protein S6 kinase A1)
- RPS6KB1 (ribosomal protein S6 kinase B1)
- RPTOR (regulatory associated protein of MTOR complex 1)
- RRAGA (Ras related GTP binding A)
- RRAGD (Ras related GTP binding D)
- SAMTOR (S-adenosylmethionine sensor upstream of mTORC1)
- SAR1A (secretion associated Ras related GTPase 1A)
- SAR1B (secretion associated Ras related GTPase 1B)
- SEC13 (SEC13 homolog, nuclear pore and COPII component)
- SEH1L (SEH1 like nucleoporin)
- SESN1 (sestrin 1)
- SESN2 (sestrin 2)
- SESN3 (sestrin 3)
- SH3BP4 (SH3 domain binding protein 4)
- SIK3 (SIK family kinase 3)
- SIRT1 (sirtuin 1)
- SLC38A9 (solute carrier family 38 member 9)
- SMCR8 (SMCR8-C9orf72 complex subunit)
- SPAAR (small regulatory polypeptide of amino acid response)
- SRC (SRC proto-oncogene, non-receptor tyrosine kinase)
- SRMS (src-related kinase lacking C-terminal regulatory tyrosine and N-terminal myristylation sites)
- STAMBPL1 (STAM binding protein like 1)
- STING1 (stimulator of interferon response cGAMP interactor 1)
- STK11 (serine/threonine kinase 11)
- SYK (spleen associated tyrosine kinase)
- SZT2 (SZT2 subunit of KICSTOR complex)
- TBC1D7 (TBC1 domain family member 7)
- TBK1 (TANK binding kinase 1)
- TIPE1 (TNF alpha induced protein 8 like 1)
- TSC1 (TSC complex subunit 1)
- TSC2 (TSC complex subunit 2)
- TULP3 (TUB like protein 3)
- UBE2D1 (ubiquitin conjugating enzyme E2 D1)
- UBE2N (ubiquitin conjugating enzyme E2 N)
- UBE2W (ubiquitin conjugating enzyme E2 W)
- UBE3A (ubiquitin protein ligase E3A)
- UBR1 (ubiquitin protein ligase E3 component n-recognin 1)
- UBR2 (ubiquitin protein ligase E3 component n-recognin 2)
- USP32 (ubiquitin specific peptidase 32)
- USP4 (ubiquitin specific peptidase 4)
- USP6 (ubiquitin specific peptidase 6)
- USP7 (ubiquitin specific peptidase 7)
- USP9X (ubiquitin specific peptidase 9 X-linked)
- VHL (von Hippel-Lindau tumor suppressor)
- WAC (WW domain containing adaptor with coiled-coil)
- WDR24 (WD repeat domain 24)
- WDR59 (WD repeat domain 59)
- XBP1 (X-box binding protein 1)
- YWHAG (tyrosine 3-monooxygenase/tryptophan 5-monooxygenase activation protein gamma)
- YWHAZ (tyrosine 3-monooxygenase/tryptophan 5-monooxygenase activation protein zeta)

Identifier: GO:0032006
Synonyms: regulation of target of rapamycin signaling pathway; regulation of target of rapamycin signalling pathway; regulation of TOR signaling pathway; regulation of TOR signalling pathway
Parent terms: is a regulation of intracellular signal transduction
Regulates: regulates TOR signaling
Child terms with annotated genes: negative regulation of TOR signaling (79); positive regulation of TOR signaling (87); regulation of TORC1 signaling (113); regulation of TORC2 signaling (12)
